Organism: Drosophila melanogaster
Source: FlyBase phenotype annotations (phenotypic class, or the anatomical structure affected)

Genes whose perturbation gives this phenotype (4):
- Dr (Drop): Dr<Δ68> PMID:9486795
- vn (vein): vn<L6> (precursor) PMID:10349622
- Egfr (Epidermal growth factor receptor): Egfr<f1> PMID:9570772
- numb (numb): numb<1> PMID:9428422

Phenotype: muscle cell of abdominal 2 ventral acute muscle 2
Any muscle cell (FBbt:00005074) that is part of some abdominal 2 ventral acute muscle 2 (FBbt:00058509).
Identifier: FBbt:00000690
Synonyms: A2 VA2 cell
Parent terms: is a abdominal 2 ventral acute muscle cell; is a muscle cell of ventral acute muscle 2; part of abdominal 2 ventral acute muscle 2
